Organism: Gallus gallus
Source: Gene Ontology annotations
Aspect: biological process
Further genes annotated only to more specific terms: 525
Evidence codes: IEA electronic annotation; ISS sequence or structural similarity

Genes annotated directly (1):
- FGF1 (fibroblast growth factor 1): involved in, ISS

Genes annotated directly: involved in, IEA (26):
- ABL1 (ABL proto-oncogene 1, non-receptor tyrosine kinase)
- ARHGAP6 (Rho GTPase activating protein 6)
- ATVR1 (serine/threonine-protein kinase receptor)
- BMP6 (bone morphogenetic protein 6)
- CASR (calcium sensing receptor)
- CDH5 (cadherin 5)
- CRKL (CRK like proto-oncogene, adaptor protein)
- EPHA4 (EPH receptor A4)
- GRM5 (glutamate receptor, metabotropic 5)
- ITGAV (integrin subunit alpha V)
- JAK2 (Janus kinase 2)
- LAMTOR2 (late endosomal/lysosomal adaptor, MAPK and MTOR activator 2)
- LAMTOR3 (late endosomal/lysosomal adaptor, MAPK and MTOR activator 3)
- MID1 (midline 1)
- PDGFB (platelet derived growth factor subunit B)
- PDGFRB (platelet derived growth factor receptor beta)
- PECAM1 (platelet and endothelial cell adhesion molecule 1)
- PLCG2 (phospholipase C gamma 2)
- PTEN (phosphatase and tensin homolog)
- PTK2B (protein tyrosine kinase 2 beta)
- RIPK1 (receptor interacting serine/threonine kinase 1)
- SEMA4D (semaphorin 4D)
- TEK (TEK receptor tyrosine kinase)
- TLR7 (toll like receptor 7)
- TNFSF11 (tumor necrosis factor superfamily member 11)
- VWF (von Willebrand factor)

GO term: positive regulation of intracellular signal transduction
Any process that activates or increases the frequency, rate or extent of intracellular signal transduction.
Identifier: GO:1902533
Synonyms: positive regulation of intracellular signaling chain; up regulation of intracellular signal transduction; up regulation of intracellular signaling chain; up-regulation of intracellular signal transduction; up-regulation of intracellular signaling chain; upregulation of intracellular signal transduction
Parent terms: is a positive regulation of signal transduction; is a regulation of intracellular signal transduction
Regulates: positively regulates intracellular signal transduction
Child terms with annotated genes: positive regulation of thyroid hormone receptor signaling pathway (2); positive regulation of TOR signaling (54); positive regulation of intracellular steroid hormone receptor signaling pathway (4); positive regulation of toll-like receptor 3 signaling pathway (4); positive regulation of toll-like receptor 7 signaling pathway (4); positive regulation of toll-like receptor 8 signaling pathway (2); positive regulation of toll-like receptor 9 signaling pathway (6); positive regulation of hippo signaling (12); positive regulation of peroxisome proliferator activated receptor signaling pathway (1); positive regulation of canonical NF-kappaB signal transduction (96); positive regulation of MAPK cascade (205); positive regulation of calcium-mediated signaling (18); positive regulation of small GTPase mediated signal transduction (39); positive regulation of phosphatidylinositol 3-kinase/protein kinase B signal transduction (87); positive regulation of SMAD protein signal transduction (15); positive regulation of stress-activated protein kinase signaling cascade (12); positive regulation of nucleotide-binding domain, leucine rich repeat containing receptor signaling pathway (1); positive regulation of vitamin D receptor signaling pathway (4); positive regulation of protein kinase C signaling (2); positive regulation of inflammasome-mediated signaling pathway (19); positive regulation of cGAS/STING signaling pathway (9); positive regulation of nitric oxide-cGMP mediated signal transduction (2); positive regulation of cAMP/PKA signal transduction (10); positive regulation of phospholipase C/protein kinase C signal transduction (1); positive regulation of endoplasmic reticulum unfolded protein response (5); positive regulation of MDA-5 signaling pathway (3); positive regulation of RIG-I signaling pathway (5); positive regulation of non-canonical NF-kappaB signal transduction (19); positive regulation of signal transduction by p53 class mediator (21); positive regulation of cell cycle checkpoint (7); positive regulation of hypoxia-inducible factor-1alpha signaling pathway (1); positive regulation of SREBP signaling pathway (3); positive regulation of intrinsic apoptotic signaling pathway (21)
